Set: adenine biosynthetic process (GO:0046084)
Species: Drosophila melanogaster
Database: FlyEnrichr library GO Biological Process GeneRIF Predicted zscore
Set type: genes predicted for the term from their co-expression with genes already linked to it

Genes (54):
- Als2 (Amyotrophic lateral sclerosis 2)
- AP-1gamma (Adaptor Protein complex 1, gamma subunit)
- Cad99C (Cadherin 99C)
- CG3632 (uncharacterized protein)
- chn (charlatan)
- Cirl (Calcium-independent receptor for alpha-latrotoxin)
- Dad (Daughters against dpp)
- Dhc64C (Dynein heavy chain 64C)
- DIP2 (DISCO Interacting Protein 2)
- Dys (Dystrophin)
- Egfr (Epidermal growth factor receptor)
- esn (espinas)
- ewg (erect wing)
- Gug (Grunge)
- gukh (GUK-holder)
- Hcs (Holocarboxylase synthetase)
- Itpr (Inositol 1,4,5,-trisphosphate receptor)
- jvl (javelin-like)
- Kap3 (Kinesin associated protein 3)
- klar (klarsicht)
- Lrrk (Leucine-rich repeat kinase)
- mahe (maheshvara)
- modSP (modular serine protease)
- Nf1 (Neurofibromin 1)
- Nrx-IV (Neurexin IV)
- par-1 (par-1)
- Pcf11 (Pcf11 cleavage and polyadenylation factor subunit)
- Pdfr (Pigment-dispersing factor receptor)
- PDZ-GEF (PDZ domain-containing guanine nucleotide exchange factor)
- pk (prickle)
- PKD (Protein Kinase D)
- Pkn (Protein kinase N)
- Ptp10D (Protein tyrosine phosphatase 10D)
- raptor (raptor)
- Rbcn-3A (Rabconnectin-3A)
- RhoGAPp190 (Rho GTPase activating protein p190)
- rno (rhinoceros)
- rols (rolling pebbles)
- scrib (scribble)
- Sec16 (Secretory 16)
- Sema2b (Semaphorin 2b)
- shf (shifted)
- skd (skuld)
- stan (starry night)
- stx (stuxnet)
- tay (tay bridge)
- tnc (tenectin)
- Tnks (tankyrase)
- tsl (torso-like)
- Ubr3 (Ubr3 ubiquitin ligase)
- Wdr62 (WD repeat domain 62)
- wit (wishful thinking)
- wnd (wallenda)
- wrd (well-rounded)
